autosomal dominant tubulointerstitial kidney disease 4
Xenopus tropicalis, Alliance of Genome Resources disease annotations

An autosomal dominant tubulointerstitial kidney disease characterized by early-onset anemia and increased serum uric acid with a bland urinalysis and without proteinuria that has material basis in heterozygous mutation in the renin gene on chromosome 1q32.

Identifier: DOID:0061119
Synonyms: ADTKD4; early-onset hyperuricemia, anemia, and progressive kidney failure; familial juvenile hyperuricemic nephropathy 2; FAMILIAL JUVENILE HYPERURICEMIC NEPHROPATHY TYPE 2; HNFJ2
Parent terms: is a autosomal dominant tubulointerstitial kidney disease; is a kidney failure; is a anemia
Evidence codes: IEA electronic annotation

Associated genes (1):
- ren (renin): implicated via orthology, IEA based on REN (Hsa)
